# Primary hypercholesterolemia

Organism: Homo sapiens
Source: DisGeNET, all sources
Class: Disease or Syndrome

Score below 0.1, mostly text-mined (7):
LDLR, CETP, LPA, PCSK9, CYP3A4, IL6, PON1

UMLS: C0342879
